# protein homodimerization activity

Organism: Arabidopsis thaliana
Source: Gene Ontology annotations
Aspect: molecular function
Evidence codes: IDA direct assay; IEA electronic annotation; IPI physical interaction; ISS sequence or structural similarity; TAS traceable author statement

Binding to an identical protein to form a homodimer.

Genes annotated directly (199):
- CCR4: enables, IDA PMID:18539132; IEA
- BPC4 (basic pentacysteine 4): enables, IDA PMID:21347358
- MYB56: enables, IDA PMID:25343985
- AGL24: enables, IPI with AGL24 PMID:16679456
- AT2G32210 (cysteine-rich/transmembrane domain A-like protein): enables, IDA PMID:29272523
- AXS2: enables, IDA PMID:32662159; IEA
- MOM: enables, IDA PMID:22346760; IPI with MOM PMID:22346760; IDA PMID:27113777
- BZIP24: enables, IPI with BZIP24 PMID:19248824
- AT3G63480: enables, IDA PMID:25330379
- FRI: enables, IPI with FRI PMID:17138694
- AT2G33520: enables, IDA PMID:29272523
- HB23: enables, IDA PMID:16428600; ISS
- DUF5: enables, IPI with DUF5 PMID:19795213
- LYK5: enables, IPI with LYK5 PMID:25340959
- SEOR1: enables, IPI with SEOR1 PMID:22470058
- CEV1: enables, IDA PMID:33729990
- PDE320 (pigment defective 320): enables, IPI with PDE320 PMID:23297418
- AT1G05577: enables, IDA PMID:30737509; IPI with AT1G05577 PMID:30737509
- CM3: enables, IDA PMID:25160622; IEA
- AT5G16220: enables, IDA PMID:24173806
- CM1 (chorismate mutase 1): enables, IDA PMID:25160622; IEA
- AT3G13672: enables, IPI with AT3G13672 PMID:24350984
- TSBtype2: enables, IPI with TSBtype2 PMID:20701934
- CASP1: enables, IDA PMID:21593871
- ZWI (kinesin-like calmodulin-binding protein (ZWICHEL)): enables, IDA PMID:23805258
- RIP1: enables, IPI with RIP1 PMID:25583991
- NAD-ME1: enables, IPI with NAD-ME1 PMID:18223148; IDA PMID:20133948; IEA
- WIP1: enables, IPI with WIP1 PMID:17600715
- PRMT4B: enables, IPI with PRMT4B PMID:18660432; IEA
- BIO1: enables, IDA PMID:22547782
- FBH3: enables, IDA PMID:27227462
- SULA: enables, IPI with SULA PMID:15120068
- TOC33 (translocon at the outer envelope membrane of chloroplasts 33): enables, IPI with TOC33 PMID:20444229
- HB5: enables, IPI with HB5 PMID:11247607; IEA
- WIP2: enables, IPI with WIP2 PMID:17600715; IDA PMID:25330379
- THI1: enables, IPI with THI1 PMID:16912043
- PSAT: enables, IDA PMID:30034403
- DCP5: enables, IDA PMID:19855049
- AT2G33550: enables, IDA PMID:25770109
- STM: enables, IDA PMID:17965274
- MIF1: enables, IDA PMID:21059647
- XT2: enables, IPI with XT2 PMID:22665445
- AT3G62220: enables, IDA (occurs in cytoplasm) PMID:35388459
- ESP: enables, IDA PMID:27498030
- HB22: enables, IDA PMID:16428600; ISS
- AT4G24840: enables, IDA PMID:27448097
- AT4G11570 (Haloacid dehalogenase-like hydrolase (HAD) superfamily protein): enables, IPI with AT4G11570 PMID:27490826
- AT2G18220: enables, IDA PMID:30338215
- GSA1: enables, IDA PMID:27303897
- PTI1-4 (Protein kinase superfamily protein): enables, IDA (occurs in cytoplasm) PMID:35388459
- CASP2: enables, ISS PMID:21593871
- BRI1: enables, IPI with BRI1 PMID:15650741
- ARC6: enables, IDA PMID:28248291; IDA PMID:29769312
- ADC1: enables, IPI with ADC1 PMID:28109885; IEA
- AT5G41580: enables, IDA PMID:27113777
- HSF A4A: enables, IPI with HSF A4A PMID:24676858
- CERK1 (chitin elicitor receptor kinase 1): enables, IDA PMID:22654057; IDA PMID:22740685
- PYL1 (PYR1-like 1): enables, IDA PMID:19898420; ISS; IEA
- AT5G10150: enables, IDA PMID:30737509
- SEOa: enables, IPI with SEOa PMID:22470058
- GN: enables, IPI with GN PMID:18203920
- AT1G36390: enables, IPI with AT1G36390 PMID:30927692; IEA
- LHW (transcription factor-like protein): enables, IPI with LHW PMID:17626058
- AT4G30260: enables, IDA PMID:23832588
- IOS1: enables, IDA PMID:27317676
- AT1G26540: enables, IPI with AT1G26540 PMID:19795213
- MIND: enables, IPI with MIND PMID:15126639
- PRK: enables, IDA PMID:16258009; IDA PMID:17947231; IEA
- CR88: enables, IDA PMID:25216779
- LRB1: enables, IPI with LRB1 PMID:22732244; IEA
- OBE1: enables, TAS PMID:18403411
- DMS11: enables, IDA PMID:24465213
- AT1G09060: enables, IDA PMID:26798133
- PYL2: enables, IDA PMID:19898420; ISS; IEA
- ELF4: enables, IDA PMID:20357892
- JKD: enables, IPI with JKD PMID:17785527
- ABCG9 (ABC-2 type transporter family protein): enables, IPI with ABCG9 PMID:24112720
- FTSZ1-1: enables, IDA PMID:20421292
- HB33: enables, IDA PMID:21059647
- bZIP42: enables, IPI with bZIP42 PMID:16709202
- PYK10: enables, IDA PMID:15919674
- SPL7: enables, IDA PMID:24335506
- NPR3: enables, IDA (happens during response to salicylic acid) PMID:22699612; IEA
- REF6: enables, IDA PMID:32257379
- PYR1: enables, IPI with PYR1 PMID:19898494; IDA PMID:19933100; IEA
- TRB2: enables, IPI with TRB2 PMID:15060584; IPI with TRB1 PMID:15589838; IEA
- AT4G30000: enables, IPI with AT4G30000 PMID:35605193
- PANC: enables, IPI with PANC PMID:17040917
- AT1G31500: enables, IPI with AT1G31500 PMID:26619288
- AT4G38900: enables, IPI with AT4G38900 PMID:27660483
- CASP3: enables, IDA PMID:21593871
- AT1G67930: enables, IDA PMID:27448097
- RSR4: enables, IPI with RSR4 PMID:16766694
- JAZ10: enables, IPI with JAZ10 PMID:19151223
- EXT-like: enables, IDA PMID:20663085; IDA PMID:25010425
- bZIP: enables, IDA PMID:16731568
- GR-RBP5: enables, IPI with GR-RBP5 PMID:26578708
- CDA1: enables, IPI with CDA1 PMID:10469156; IEA
- AT5G11980: enables, IDA PMID:27448097
- FT1 (fucosyltransferase 1): enables, IPI with FT1 PMID:25392066
- CRY2: enables, IPI with CRY2 PMID:15805487; IEA
- AT1G26090: enables, IDA PMID:37100288
- AT1G32580: enables, IPI with AT1G32580 PMID:25583991; IEA
- PTL: enables, IPI with PTL PMID:24889508
- DCP2: enables, IPI with DCP2 PMID:17513503
- AT4G30790: enables, IDA PMID:24563201
- MES16: enables, ISS PMID:16384908
- TRB3: enables, IPI with TRB3 PMID:15060584; IPI with TRB1 PMID:15589838; IEA
- DMS3: enables, IDA PMID:18425128
- C2: enables, IDA PMID:26719420
- PRMT4A: enables, IPI with PRMT4A PMID:18660432; IEA
- AT1G01760: enables, IPI with AT1G01760 PMID:25315605
- CCR2: enables, IDA PMID:18539132; IEA
- ADC2: enables, IPI with ADC2 PMID:28109885; IEA
- ATS1: enables, IDA PMID:16956885; IDA PMID:17582382
- ADH1: enables, IDA PMID:23707506
- TPL: enables, IPI with TPL PMID:18258861
- PIN3: enables, IDA PMID:35917926
- HUB1: enables, IPI with HUB1 PMID:18849490
- CASP4 (Uncharacterized protein family (UPF0497)): enables, ISS PMID:21593871
- CBL: enables, IDA PMID:11402193
- PIN1: enables, IDA PMID:35917925
- PHYB: enables, IDA PMID:24982198; IEA
- FWA: enables, IPI with FWA PMID:17189287
- NPR4: enables, IDA (happens during response to salicylic acid) PMID:22699612; IEA
- CCR1: enables, IDA PMID:18539132; IEA
- NAC101: enables, IDA PMID:18445131
- AGL16 (AGAMOUS-like 16): enables, IDA PMID:15805477
- ABCG11: enables, IDA PMID:20870961; IDA PMID:24112720; IPI with ABCG11 PMID:24112720
- AT3G03890: enables, IPI with AT3G03890 PMID:33284325
- NBP35 (nucleotide binding protein 35): enables, IPI with NBP35 PMID:19084504
- MORF9: enables, IPI with MORF9 PMID:25583991; IEA
- HUB2: enables, IPI with HUB2 PMID:18849490
- GAPA: enables, IDA PMID:22514274
- DCP1: enables, IPI with DCP1 PMID:17485080
- URH1: enables, IDA PMID:30787180
- LRP1: enables, IDA PMID:16740146; IPI with LRP1 PMID:16740146
- CKI1: enables, IDA PMID:19622803
- AGL15: enables, IDA PMID:15805477
- FTSZ2-1: enables, IDA PMID:20421292
- AT5G04080 (cysteine-rich TM module stress tolerance protein): enables, IDA PMID:29272523
- CRY1: enables, IPI with CRY1 PMID:15805487; IEA
- SUF4: enables, IPI with SUF4 PMID:17138694
- AT2G46810: enables, IPI with AT2G46810 PMID:30072714
- MORF6: enables, IPI with MORF6 PMID:25583991; IEA
- PYL3: enables, IDA PMID:22579247; ISS
- WIH1: enables, IDA PMID:29272523
- FHL: enables, IDA PMID:16045472
- BPC6 (basic pentacysteine 6): enables, IDA PMID:21347358
- MORF2: enables, IPI with AGI_LocusCode:AT2G33430 PMID:25583991; IEA
- POB1: enables, IPI with POB1 PMID:22732244; IEA
- BLH1: enables, IPI with BLH1 PMID:15781858
- AT2G18840: enables, IDA PMID:23832588
- CASP5: enables, ISS PMID:21593871
- CSLC04 (Cellulose-synthase-like C4): enables, IPI with CSLC04 PMID:22665445
- PAR1 (phy rapidly regulated 1): enables, IPI with PAR1 PMID:21205034
- EDS1: enables, IDA PMID:11574472; IDA PMID:21434927
- UVR8: enables, IPI with UVR8 PMID:23277547
- AT4G35540: enables, IPI with AT4G35540 PMID:23713077
- AT3G61950: enables, IPI with AT3G61950 PMID:30072714
- MNP: enables, IDA PMID:23335616; IDA PMID:26390296
- AT4G20930: enables, IPI with AT4G20930 PMID:28705827
- DIR6: enables, IDA PMID:22443713
- BZIP9: enables, IPI with BZIP9 PMID:20080816
- HB31: enables, IDA PMID:16428600; ISS
- PMD1: enables, IPI with PMD1 PMID:22147290
- CCR3 (CRINKLY4 related 3): enables, IDA PMID:18539132; IEA
- TRB1: enables, IPI with TRB1 PMID:15589838; IEA
- VND7: enables, IDA PMID:18445131
- AT4G26670: enables, IDA PMID:24248378
- bZIP58 (basic leucine-zipper 58): enables, IPI with bZIP58 PMID:16709202
- VCR: enables, ISS PMID:17513503
- EMB1075: enables, IDA PMID:39287621
- NAC6: enables, IDA PMID:16359384; IPI with NAC6 PMID:16359384
- AS1: enables, IPI with AS1 PMID:16243907
- PIN8: enables, IDA PMID:35768502
- AT1G73430: enables, IDA PMID:27448097
- HB-2 (homeobox protein 2): enables, IPI with HB-2 PMID:8253077
- CR4: enables, IDA PMID:18539132; IEA
- AT1G02410: enables, IPI with AT1G02410 PMID:26734017
- TIC21: enables, IPI with TIC21 PMID:16891400
- HB-1: enables, IPI with HB-1 PMID:8253077; IEA
- FHY1: enables, IPI with FHY1 PMID:27490826; IDA PMID:16045472
- Lhca5: enables, IDA PMID:17107674
- ZFHD1: enables, IDA PMID:16428600; ISS
- AN: enables, IDA PMID:11889033
- DUF7: enables, IPI with DUF7 PMID:19795213
- NAD-ME2: enables, IPI with NAD-ME2 PMID:18223148; IEA
- LFY: enables, IDA PMID:18784751
- CM2: enables, IDA PMID:25160622; IEA
- ANNAT1: enables, IPI with ANNAT1 PMID:16153598
- QS: enables, IPI with QS PMID:17452319
- PDK: enables, IPI with PDK PMID:15629119
- PRD1: enables, IPI with PRD1 PMID:17762870
- AXS1: enables, IDA PMID:32662159; IEA
- TGA9: enables, IDA PMID:16731568
- IMD2: enables, IDA PMID:21697089
- VCS: enables, IDA PMID:17513503; IPI with VCS PMID:17513503
- TGA10: enables, IDA PMID:16731568

Genes annotated directly: enables, ISS (49):
AT2G28150 AT3G46110 AT4G38710 AT5G37740 AT5G59790 ATCSLC08 ATOEP16-2 ATOEP16-4 CSLC12 CSLC5 CSLC6 DCP5-L EIF4B1 EIF4B2 EIR1 ELF4-L1 ELF4-L2 ELF4-L3 ELF4-L4 FTSZ2-2 GSA2 GSH2 HB21 HB24 HB25
HB26 HB27 HB28 HB30 HB32 HB34 LIN2 MIF2 MIF3 OEP16-1 OEP16-3 PIN4 PIN5 PIN6 PIN7 PYL10 PYL11 PYL12 PYL13 PYL4 PYL6 PYL7 RCAR1 RCAR3

Genes annotated directly: enables, IEA (17):
- AR192 (Co-chaperone GrpE family protein)
- AT3G58610 (ketol-acid reductoisomerase)
- AT4G29570 (Cytidine/deoxycytidylate deaminase family protein)
- AT4G29580 (Cytidine/deoxycytidylate deaminase family protein)
- AT4G29600 (Cytidine/deoxycytidylate deaminase family protein)
- AT4G29610 (Cytidine/deoxycytidylate deaminase family protein)
- AT4G29620 (Cytidine/deoxycytidylate deaminase family protein)
- AT4G29640 (Cytidine/deoxycytidylate deaminase family protein)
- AT4G29650 (Cytidine/deoxycytidylate deaminase family protein)
- EMB1241 (Co-chaperone GrpE family protein)
- GPDHp (NAD-dependent glycerol-3-phosphate dehydrogenase family protein)
- MGE1 (Co-chaperone GrpE family protein)
- PHYA (phytochrome A)
- PHYC (phytochrome C)
- PHYD (phytochrome D)
- PHYE (phytochrome E)
- TOP6B (topoisomerase 6 subunit B)

Shown not to apply (1):
- SCR (GRAS family transcription factor): enables, IPI with SCR PMID:17446396

Identifier: GO:0042803
Parent terms: is a identical protein binding; is a protein dimerization activity
